Organism: Mus musculus (genes given as human orthologs)
Source: Harmonizome dataset ENCODE Transcription Factor Binding Site Profiles
Set type: transcription factor binding site profile
Association: gene-transcription factor binding site profile associations by binding of transcription factor near transcription start site of gene in cell line
Measurement: transcription factor DNA-binding by ChIP-seq

Genes (2163):
EIF3G, RUFY4, DDX24, EGR1, HDAC6, GNG10, C1RL, ANKRD33, TMEM121, PGA5, CBL, MRPL9, RPP25L, INTS7, PALS2, NEMF, ANKS1A, NRN1L, CACNA1S, TMEM176A, CCDC9B, ALKBH2, EHD2, SCNM1, DIAPH1,
CDC42SE2, CD300LG, MRPL4, EBF4, RND2, LIF, DERA, NPHP3, ERFE, GNAT1, PLCL2, ADCY3, GRK5, ADGRV1, FBP2, CDK5RAP1, ISLR2, APEH, GPRC5B, EEIG2, S100A14, SCN2B, CCDC191, BRD7, DYNLT5,
LMTK2, KIF26A, CDC42BPG, NT5C1A, POLE2, ITGA10, TELO2, ZNF821, MIR194-2, SMIM5, LYZL6, ERAP1, VTA1, SNCG, NTNG2, ZNF398, CMTM3, SOCS2, CFAP97D1, SSH2, RFTN1, B3GNT9, MAN2B2, NEK9, DAPK2,
MAGIX, EGR3, EPO, DHRS1, IDUA, MGST3, PHLPP1, DAND5, TIRAP, CDIP1, POLD2, AHCYL2, GOLM1, SNX22, ZNF426, PIDD1, SAP25, NPFF, CPT2, PLEKHG4, TSLIG3C, SLFN12, NFKB2, PRSS27, GPR108,
PPM1F, FAM174C, ERLIN2, BASP1, ID2, URAD, CRISP2, RASIP1, RPL11, SLC17A7, MARCKSL1, EPHB1, MIR449A, MND1, EME2, CCDC42, PLAG1, HSD3B7, LTBP4, CDK9, TRAF7, FAF2, CFAP276, MYH11, TSPAN6,
ZC3H7A, ESAM, LY6G5C, MEIS1, DGCR6, PIGV, COL1A1, SGSM2, IKBKG, PRND, IRF5, GADD45GIP1, BICDL2, PCDHGB3, SMIM12, DOP1A, TCTN3, RTN4RL1, IFITM3, ARSG, LRMDA, C6orf118, CDH24, CDC16, MSANTD1,
ASPHD1, NTN3, BLOC1S3, SEZ6L2, EHBP1L1, WDR83, DNMBP, ZDHHC9, DDIAS, CA13, METTL2A, CCDC142, CHIT1, FES, SCRN2, BBC3, PPIL1, AZI2, TEX264, OLFML3, SUFU, TMEM247, LY6E, PIP5K1C, CREBRF,
NMNAT2, ANKRD52, EPM2A, ZPBP2, KIFC1, SGF29, ALPL, RAC3, CCDC83, DIPK1A, ETFRF1, TYSND1, PCNX1, PLXNA2, DENND2D, EPHA1, SLC37A1, ERBB3, METTL22, PLD2, MIR92B, CHST11, GADD45B, H4C11, LTBP2,
PSMB4, FANCA, KLF3, SNAPC2, BRPF3, SMCO1, TMPRSS9, TMEM106C, CD276, NDOR1, LSR, RNF215, GDF5, CD151, CDKN2B, SLC39A13, PCDHB14, MOB3B, STPG1, ALDH8A1, APOBEC3B, SKIC8, ODAD1, PRRC2A, NOL8,
ATXN1L, MYRF, C1orf159, TGFB3, RCC1, ZNG1A, CHADL, GLRA2, LOC100505767, B3GNT3, TRAF3, MAP1LC3B, MIR143, EDN1, EPS15L1, ALKBH4, GRIFIN, INSYN2B, NUDT19, MYOF, ZSWIM7, HSH2D, ADK, HPS1, POU2F2,
POSTN, ACSS2, PHLDB1, AKT1, KLHL17, ZCCHC9, CTDSP2, TIGD2, SAMD4B, RNF216, THBS3, KIFC2, NPC1, SUMO3, TMTC2, UBE2E3, AFG2B, ECT2L, NCKIPSD, TRAPPC5, SLC36A1, TP53I11, KMT5A, PXN, CXCR1,
IRAG1, CPLANE2, PENK, CSHL1, MTTP, GLIS2, HLA-DOA, MC5R, CRIPTO, TGFB1I1, CPLX2, MIR27A, TMEM270, EOGT, PLK4, HTR6, GLIPR1L1, SLC10A4, NT5C, IFIT2, ASCL5, GGT7, OMA1, HEXB, ATP5MC2,
AGO2, RABAC1, POP5, COIL, DDR1, RAP2C, KLHL22, LGR6, MIR148B, ERCC4, COX20, RNF183, ISCU, CDC14A, MOK, HPCA, MAN2A1, PITPNC1, PBXIP1, UQCRH, ZNF729, SLC26A2, PPP2CB, ACHE, GPAM,
TSEN54, FEM1A, PRSS41, NRXN2, SCLT1, PHACTR3, OTOS, SPMIP4, UPK2, CLDN20, NSFL1C, DEF6, CLN5, H2AC13, RBM15B, BPI, MED23, ELAPOR1, TEX22, IL7R, STIM1, SOX10, GJC2, LRIG2, PRSS57,
INHBE, POMK, EPPIN, SH2D5, MORF4L2, EVA1C, TIPARP, VPS26A, IDNK, ALK, DPEP3, ARHGEF12, COG1, IRF9, ASB18, LRRC66, GPR107, TMEM198, BLTP2, CPZ, BRICD5, HPCAL1, PSMD6, TBCC, TTPAL,
DNMT3L, TRAPPC3, FRS3, CEBPA, CD68, C1S, M1AP, C1R, PKN3, CCDC186, PIM1, CYC1, SCAP, DNASE1L2, SLC9A4, PLA2G1B, TRIR, ALLC, RWDD2A, CNTNAP1, COX14, ENPP5, AANAT, APMAP, DPY19L1,
PIK3IP1, SH3BP2, RBCK1, MSRB2, DDX43, IFT80, SNAI3, SORT1, MIR141, ELP2, DGKZ, ABT1, ADH1A, AAAS, CXXC1, XPA, MIR24-2, PDXP, SLC35B2, VPS36, EGLN3, TMEM220, AHCYL1, STRA13, ADAMTS10,
C1QTNF9, C1QBP, STK38L, COPE, MELTF, PSMB6, ADAMTSL2, ZNF335, CPT1A, CRB2, FLOT1, TBC1D9B, PSORS1C2, TANGO2, TIMM22, CREB3L1, RGS3, FAM53B, RCC2, GALT, ANKRD39, ZSWIM8, MIGA2, CIMAP1A, TREX1,
LMO1, PFN4, ARHGAP9, AHNAK, SEC24C, ACRBP, INSRR, ARHGAP39, ANTXR1, RAB27A, C16orf46, PLEKHO2, DHRS3, N4BP3, BECN1, COMTD1, ICAM5, TSPAN1, REV1, CHRNA9, PIM2, M6PR, SCD5, PLXND1, CEP70,
FRG1, TWSG1, SAMD9L, TM4SF5, MIEN1, TMEM14A, CSNK2B, PDE12, HCN3, STAT6, GFRA4, MRPL45, HAUS7, RGS9, STXBP3, NFKBIL1, PTRH1, ASB16, MIR503, HOXC10, MIR760, DENND2B, RIPOR3, ADRA2B, NUP50,
C19orf53, GPAA1, SUMO2, ABCC4, TRPV2, ZNF786, MAGT1, RAE1, ABCG1, COX6A1, WDR25, PADI2, RFX7, ATP8B1, SCN5A, ERCC1, SOCS3, SMTNL2, CYP2W1, RASGEF1C, GNPDA1, CCDC88B, HECTD3, ARRDC5, SNAPIN,
CHRM1, TEDC2, SH3GLB1, SNX19, USP50, METTL17, AMN, DLL4, ECRG4, B9D1, KCNA7, FAAP100, BBS1, JAGN1, SCAF8, RPL7L1, ITLN1, STAG1, FBXO43, ZNF639, OR6S1, SCN3A, ARPC3, DNAJC22, POU2F1,
RAPGEF3, CIPC, GSTM1, MEGF8, GOLGA2, CRH, NTN5, HTR3B, DYNLL2, AADAT, TTLL1, BCAS2, TBL1X, PDZD9, LRRC24, TRIM31, QKI, RNF207, TBC1D21, GOLGA5, CEBPD, CARMIL1, DNM1, SYNJ2, EPHB6,
PLCD3, TMEM95, AZIN1, SNX14, SCARNA17, MED11, C2CD4D, ZNF3, SIRT4, VAT1, PHYKPL, TRAPPC2L, THUMPD1, DHX58, CHCHD7, TINF2, MAN2C1, CENPC, CENPB, TLR3, CDH12, DDX41, CALCOCO2, LRRC75A, CCDC38,
RADIL, P3H3, GRPEL1, CAPN2, TOMM5, ARL5C, FGF13, KCNJ11, ANAPC7, TTC16, CPED1, CEBPB, MIR3960, EXT2, ADGRB1, WIF1, CASK, CEMIP, PROM2, MIR191, NFIL3, ADRM1, INPP5K, COL1A2, MARCHF9,
MX2, GCSAM, SYPL1, C17orf78, ARHGAP19, LRRC26, IFT20, ZBTB34, NAGPA, HOMER3, ATAT1, DEPDC7, GPANK1, DMTN, LUC7L, SLC39A6, SLIT3, INSL3, NAGS, PPDPF, GLYCTK, GUCA1B, ALKBH7, TMEM102, DLX2,
ATP6V0D1, NMUR1, DLX3, KHDRBS2, SPATA33, AP4E1, DAXX, PYROXD1, TRAF5, C8orf82, TSEN2, TAS1R1, FZD5, FAM3A, OR2AG2, PEX7, ZCCHC13, CHD1L, C1QA, ARK2N, MIR129-1, ASGR1, ANKRD6, TSR1, LRRN3,
UCKL1, ZPBP, SLC30A1, HTRA2, SAA3P, NTF4, GFI1B, DAZAP2, POLQ, TOM1L2, RPP30, CXCR4, ITM2C, BEST1, METAP1D, TRIP6, BAZ2A, PLAAT3, CDK2AP2, ATL1, BCL2L11, GNG8, LPAR6, CA14, TULP4,
TCHP, PRDM1, PPM1J, TESK1, NDUFV2, FBXO34, SLC35A2, SUDS3, ITGB6, FAM187A, ADRB2, RNASEH2C, CCIN, PTPRE, RBPJL, ITGA4, VARS2, PRKCD, ACTR1A, KDELR1, XPO5, ADAM32, ATAD2B, EFNA1, GUCY1B2,
RAPGEFL1, BCLAF3, PPP1R14A, ALDH5A1, LIX1, ABCB8, TGFBR3, HLA-E, FAM8A1, BNIP2, TMEM127, SIRT7, GRM8, BBS10, ANKRD46, MATCAP1, NTS, MMP14, TAPBP, BAMBI, GADD45A, PEX26, WNK4, TESMIN, JMJD8,
CARS1, DYNC1LI2, SLC22A7, RPP14, UAP1L1, HLA-DOB, XIST, SCAI, FADS6, BTNL10P, TOMM40L, TLR6, AKR1E2, ADRA2A, PTPRJ, SHROOM1, TGM2, SPRY1, CDC50CP, CIBAR2, TRPC1, ANKDD1B, EID2, TSPYL1, TIPE2,
CORIN, TMEM176B, HMGCS2, CSF3, RIMKLA, DNER, MYO1H, GNPTAB, LRRC71, ICAM4, MGAT5, MICAL2, ERICH6B, COQ2, UHRF1, RAB13, SPRYD4, NXPH1, ANKRD40, SLC6A8, PEX11G, GAREM1, APOA1, ATP5ME, TOGARAM2,
BCL6B, PHKA2, KLHL24, MAP4K5, CYBRD1, DDIT4, DDX11, TRIP10, MIR615, TMEM167B, CATSPERG, RFFL, SPAG1, USP20, MIR192, C4orf33, NDUFC1, OSBPL2, OLFM2, PRCP, TENT5B, LSMEM1, PARP3, FAM222A, HES2,
MTX1, NR1H3, TERT, GPR160, GIMAP8, SH2D4B, ELF4, XTBD1, MIR338, AUP1, CGNL1, EP400, PLPP5, FAM50B, MCU, CNIH4, GARRE1, CCR4, KRT222, NLRX1, NPB, CTSO, HASPIN, PLIN3, CERCAM,
NANOG, S1PR1, ADAMTSL5, PIGY, ARHGAP26, MIR718, ABHD16A, TAP2, CHD9, LMOD3, SLC48A1, UCK1, ARID2, TESK2, TRIM24, NEK8, RAMAC, MYOG, PEX10, KPNA6, ALG10B, DENND6A, GIGYF1, PSIP1, PPY,
GGCX, LRRC49, CHPF, ATXN1, ATP6V0C, SLC44A4, C19orf12, NCOA3, TICAM1, TMEM92, RBM4B, ZEB2, ZSWIM6, MESP1, PSMB5, ERH, ADGRB2, CD24, MXD1, RBP7, TNR, MAST1, FAM227A, ARHGDIA, CHEK2,
GMFG, DECR2, NMRK2, DUSP3, CABP2, APBA1, HCAR1, SBF1, RPL14, LETM2, MIR425, PUF60, DDX49, ZBP1, ZDHHC18, PRXL2C, PTH2R, PCDHB15, PTPRU, TTLL6, NTRK1, GRN, FGF7, OGFRL1, FAM228B,
FBXO33, NUDT1, RASL10A, TRPM5, SYT8, WNT7A, NDUFAF6, RHOBTB2, SLC16A11, CARHSP1, WDR18, CST6, BTBD16, TOP1MT, SLC25A23, ZNF652, REX1BD, NOB1, CSK, OCM, HES1, CTXN1, DPYSL5, IQUB, PRLHR,
BSX, INTS14, PHF2, BDH2, ZFP36L2, MTFMT, PCDHGB7, MYLK4, TPD52L2, AVPR1B, RIMBP3, UHRF2, LRRC3C, PLEKHG2, LOC100505478, ICAM2, RBM28, ERCC8, PLEKHG5, ATP6V1G2, NHP2, AKAP8L, CD7, SCARB2, REPS1,
COL26A1, PGM3, XDH, ASIC5, NPL, MTMR9, CLPTM1, SLC37A2, LTBP1, DENND2C, RAPGEF1, PHF1, ABCA1, AJM1, AFTPH, C1QL4, IP6K1, DKK4, SMAGP, LSM2, B3GNT7, DDX20, CDK20, NABP2, C11orf86,
RXFP3, PPEF2, TPRN, UQCC2, TAAR9, CPEB3, KDM1B, ACOT2, PEAR1, TBL3, CCDC97, AHSA1, MGAT5B, ETV6, PTGER3, HCRTR1, TCTN1, TRIB2, LTB4R2, COL6A2, SLC25A34, PLEKHB1, STX3, GNA14, GOSR1,
TAF11, DAPK1, VEZT, TMED2, WEE2, CSDC2, TMEM82, NDUFS7, MIDN, NOL4L, GNMT, CYP4F2, B3GNT2, PATZ1, SLC25A33, AVPR1A, CBLC, MAPK8IP3, FOXS1, ZFTA, CAND2, WDR70, ASF1B, PFDN6, LTC4S,
DPYSL3, IL36G, VEGFB, LPCAT4, CABYR, EPHA4, MAP3K15, PSMC3, CNMD, ADGRF3, ANKRD17, GDF15, TNS1, SCNN1G, FJX1, FAM187B, TGFA, MYO7A, HOGA1, TAGLN, ARFGAP1, MISO1, NEMP1, SLC7A5, KCNH4,
GRM4, ZBTB14, RPL36, CDH10, SPNS1, CATSPER4, PFKFB3, SHC4, RASSF3, TDRP, ITPK1, METTL21A, RBM17, PTEN, COL12A1, MRPL41, FIG4, P2RY6, DNAJB14, POP7, ZC3H14, LAMC1, REC114, GRIN2C, GNAI3,
FADS3, FAM156A, MYO1D, PIP5K1A, CBS, NUDT17, VPS4A, DNAJB5, GASK1B, HAPLN2, EZR, UNC45A, COPG1, DHX57, DPY30, DDAH2, GIT1, SNX15, POGLUT3, ARL11, TNNI3, TRIB3, ANKRD44, TJP3, TOR2A,
PCDHB18P, FAM178B, WFDC9, VIPAS39, CLEC4G, CDK5RAP3, EIF3F, CAPN8, UBL4A, NXN, NOP9, MRPS26, RRH, GIPC3, ADAR, GTSF1L, LOC102723545, RUBCNL, CTSA, GYPA, ZC2HC1C, CHRNB4, ENTPD6, CCDC88C, PTMS,
CRAMP1, MTERF1, MGAT4C, CD22, UBE2L3, NDUFA6, RRP1, C22orf23, STK11, PLXDC1, COA7, THUMPD2, ATP2C2, SLCO2B1, MEX3B, NT5M, BCL2L1, KCNIP1, C9orf152, NAPRT, DDX19A, TLCD1, SNX21, ZNF341, VWA5B2,
CHRM4, WDR41, OPN5, SLC22A14, BUB1, TMEM44, FAM220A, ATP6V0E1, APLF, ABHD14B, SPAG7, SLC35G3, CNGA3, SIGLEC5, CALY, POLM, EEF2, LGI4, ZNF746, CHRNA10, SOST, MIR187, TMEM216, ABCA2, PCNX2,
NCF1, MPND, TBX6, FGD6, HOMER1, SAC3D1, NIBAN3, BRCA1, KBTBD13, RDH13, MAN1A1, NHERF1, ATP5PB, FAM241B, FLACC1, SLC6A4, FAM171A2, RRP9, MYH4, TMEM278, NEDD4L, FBXO6, SDAD1, ASPNAT, DDX46,
EPHX1, FFAR1, JADE2, PCBD2, RIPPLY1, NME3, FBXL6, KCNG3, DMAP1, C1orf52, RGS20, HM13, TRIB1, B3GALT4, RP2, DHX8, ZC3H10, PCP4, SEC31B, CCR10, CXCL12, APOB, PLEC, SNAI1, USH1G,
PTK2B, CFAP77, ASAP2, ZMYM3, NKPD1, PITPNM1, GATA3, MMP17, TWF2, NDUFV3, COL9A2, VPS18, ALPK3, WNT7B, ACBD7, YBX2, DIP2B, MAST2, LY6G5B, LYRM7, BCL2, ATP7A, STRA8, TLE1, COXFA4L2,
NPDC1, TMEM62, EFNB1, ALS2, GRIK4, BAZ1A, PPP1R42, PLBD2, DCTPP1, AKAP14, PIK3R5, RTN2, LYL1, ST3GAL3, VEGFD, NAPA, PFKL, KRTAP10-7, KCNRG, PRPH, TNNI2, SPINT2, RPL24, FAM167B, PMPCB,
OXT, C6orf47, BAK1, ZFP92, CDK13, IL20RA, ZC2HC1A, SUPT3H, OPRD1, CABP1, YPEL1, UBE2L6, SFR1, TRIAP1, MIR499A, GLIPR2, DDO, ABR, AMDHD1, PCSK1N, MAP3K4, TMEM250, C4orf36, CCNY, THAP7,
ZMYND10, UROD, SPC24, CSN1S2BP, BMP8A, GPATCH11, EMP3, TFEB, MRPL53, UBR3, LDLRAD4, SH3BP5, UPK1A, NONO, MAPKAP1, PGAM5, ANKLE1, CAMK1D, LIMD2, DBT, SNORA70, ADAM5, SNRPE, CDKL1, NEU1,
RTN4R, APEX2, CXCL3, NES, ZNF761, NHLRC1, DUSP23, VGF, PGAP6, NTNG1, IRAK2, MIR3065, ABTB2, SMPD4, TTC19, QTRT1, RASD1, ORAI1, MED4, ZFX, OR2H2, C6orf89, DUS3L, RNF126, DUSP13B,
SPRYD7, SCARA5, KIFC3, CIROZ, GLI1, GAS1, PTP4A2, PINK1, SCARNA8, CAMTA2, ATRX, VEGFA, ZFTRAF1, AK3, DLK2, ARHGAP45, DTL, RBM48, TTC12, ATOH8, STAG2, DTWD2, CNDP2, FGF11, HBQ1,
USP26, DEPTOR, TMEM151B, MRPS34, PFKFB1, ZNRF1, GINS4, MAN2B1, ASB4, ACSF2, HNRNPUL1, MEAK7, CENPP, TYRO3, IL17RD, CYP1B1, OCSTAMP, PLXNA1, ZYX, SMYD2, ABAT, RFPL4B, NIT2, HSD17B14, SLC52A3,
TMEM203, FHOD3, VAV2, CDC73, ZNF251, IFNB1, NPM3, KHDC4, VPS35L, IRGQ, SLC52A2, NIFK, SLC16A6, NIPAL1, TP53INP1, RPL41, NCOA1, YPEL2, MARCHF5, GADD45G, DRC12, SUOX, PCDHGA4, NYAP1, KIF26B,
MIR2861, CTHRC1, TENT5D, EGR2, IRF7, RTL9, MXD3, MORC4, GSG1L, CALCA, GORASP2, WNT1, NUTF2, NPR1, PIGZ, DNAH1, GNG7, LRCOL1, CIDEB, ATG9B, PAQR8, NDUFAF4, NPR2, MSRB1, B4GALT7,
CSMD3, KLF16, MBNL3, CIB2, PARM1, LSM11, SYNPO2, IRAK1, SEC14L1, ARHGAP4, C4orf51, PLSCR5, SLC4A9, MAPK9, CELA3B, MED13, ELOVL4, HOOK2, RASL11A, TSFM, OAS3, AMIGO3, KCNK4, NUP133, CDKL2,
TKFC, SLC25A38, ATP11A, LRRC15, CD6, XBP1, AOX1, OGFR, METTL13, NEURL2, MORN3, MAPKAPK3, TMEM191C, SOX6, DRC3, ADCY7, NCEH1, EIF2AK1, CEACAM1, PSMD11, ACOT11, TMCO1, TAFA2, CCDC110, IAH1,
LRRC3, PLCG1, ADPRHL1, DUSP16, PPP1R3C, PCGF3, CASKIN2, KLHDC10, H2BC13, CELF5, FZD7, CRB3, FBXL15, FOXP4, WFDC2, MIR130A, CSTL1, TUBB, MSH4, DOK4, PTPN9, C9orf78, NDUFB10, MEP1B, SMOC1,
ASL, CDH23, EPHB3, ST3GAL1, ACBD4, GBP3, GALNS, CCP110, AOC2, MEMO1, TAS2R41, FOXJ1, CCL1, GIMAP3P, PRKCG, MSRA, CCDC71L, EYA2, FERMT3, THCYTX, CATSPERZ, CYP19A1, SLITRK6, CHCT1, ZAR1L,
LACTBL1, TMEM229B, CD300LD, CAMKK2, CASTOR1, TNFAIP1, FXYD4, ASIC1, SEMA3C, PPP6R2, FADD, ARTN, ASB6, ABRAXAS1, TMPRSS6, ARRDC2, LETMD1, PCDHB8, CDC6, DNMT3A, TCEA2, POLA2, NRXN1, USP9X, RBPMS,
PGBD1, DNAJB2, SETMAR, SLC12A9, GRPR, VARS1, MARCKS, ADAMTS17, NPTX1, PPARD, APOBEC2, ADPRS, TENT5A, AP5S1, ANKRD63, SNORD57, SRCIN1, PKLR, COPRS, ACAA2, PSMD1, ZZZ3, NOPCHAP1, ESS2, CFC1,
HROB, MRGPRE, DENND10, TIMCC, NCMAP, PEX1, GTF2H2, HYAL3, ZNF830, MLST8, MLLT3, ZFAND5, FABP12, ZMYND15, GAREM2, IRF2BPL, P2RX1, MIR200C, RHBDF2, MRGBP, BHLHE40, KIF23, LRCH1, NEURL1B, RENBP,
MORN2, EID2B, RASGEF1A, CNN2, UQCRC1, FXYD3, PIGK, RRBP1, LRRC45, PEX5, NACAD, BSND, KCNK13, WFDC12, MAPKAPK5, PDCD2L, TMEM50B, MIR449C, TNNT3, CREBL2, MIR449B, FNTB, OR2C1, NWD1, ARHGEF16,
SLC33A2, TSGA10, SLC25A45, HIPK2, UBE2K, LIMK2, S100A7A, TPRG1L, XPR1, CTDSP1, RHOG, GFM1, CHRM5, SLC5A8, IFI35, PTS, MYOM3, SACK1H, MIR424, MST1R, PALM, VWA3A, HEATR5B, MMP19, CLEC4D,
YIF1A, GALP, ARRDC3, AKTIP, ABLIM3, PDK2, RAB5IF, TMEM158, FIMP1, WDR38, CCDC73, CAPN1, LRRK1, RWDD3, MRPS35, CEMIP2, NR6A1, STUM, PARL, SENP3, SAMD5, TMEM232, INKA1, AIRE, RILP,
ZBTB22, NR1I2, KCNK7, RTCA, FMOD, ABCB9, SIK2, MICOS13, RAB11FIP4, DTX4, QTRT2, MC3R, TBC1D7, PRODH2, SMARCC2, CFAP100, RBIS, B3GNT8, OVCA2, HSD17B6, CA12, SAP18, DALRD3, ISOC2, AJUBA,
CORO2A, TEKT4, C12orf57, SNORD52, RTN4, KLC2, CHRNB2, NIPAL3, SEC14L5, CCDC177, CRBN, IFFO1, GRK2, TSC1, MIRLET7B, SLC44A2, RNF8, PLGRKT, DHX16, TMEM98, ALOX12P2, DOP1B, TMEM163, PIK3AP1, CIAO3,
TAF1C, TMED6, SPEF2, TMEM101, PAPSS2, NRGN, DAZL, EPHX3, ATF3, ABCC8, NHEJ1, CIAO1, KAT2A, TRMU, SERPINB9, ARMC7, ARL14EPL, TCP11, ELN, PLCL1, LRRC20, RPS6KC1, CYP1A1, XYLB, RNF43,
FUT7, KCNK15, SH3KBP1, HIC1, HAL, GMPPB, GALNT4, CD55, NDST1, RSPO2, ARF5, ATP8B2, ZNF420, TREM1, AP3M1, SAXO5, FBXL22, TMEM242, GPR153, TMCC2, MICAL3, SERPINB1, SELENOI, POM121, ABHD14A,
TYK2, ARF4, GPR55, FA2H, IRAK3, PHLDA1, SAPCD1, NFX1, USP2, LRP4, ULK2, CCT6B, MTRES1, GDNF, PRSS56, RAD9A, DUSP14, ACCSL, DNPEP, MRPL17, PTPRF, TBC1D14, B3GLCT, TET1, TLR1,
GATAD1, RINL, CHMP1A, PCDHGB6, RAB1B, COL13A1, COX6A2, ANKRD13B, TPH2, SIX5, CEP55, SMIM8, C1orf35, SYS1, MAGEL2, FNDC9, CTNNAL1, KCNH1, SOCS1, POC1B, MTHFS, RMP64, HBS1L, GCC1, P2RY13,
MRM2, JAK2, IL18R1, BTC, SECISBP2, GPRASP2, STOX1, GPX8, PDXDC1, ARHGAP30, SCGB1C1, MADCAM1, LYRM9, MRPL38, STEAP1, ADHFE1, PCDHA2, GNG3, PRR5, MOCS1, MIR142, MTFP1, ITIH1, NFKBIA, ATG101,
KCNQ3, MEGF10, PRDX5, NRTN, EMILIN2, MIR149, POMC, SLC25A22, PCDHB11, POLR1F, GAA, DACT3, CUEDC1, GRAMD2A, MAFA, PPFIA4, BMP1, ACE, PDHB, RAB37, DNAI7, SLC25A1, WDR77, KLHDC9, MAP4,
TM7SF2, IGF1R, AKR1B10, FOXA3, ESR2, PRKCE, PPT2, RHPN2, NOP10, TPMT, CYP17A1, TGFBR1, CDKL4, ADNP, VMO1, UBE4A, TRAPPC3L, PNPLA2, TRMT10A, PDLIM7, ELF3, CARM1, PAXBP1, NCAM2, CIART,
CBY1, KDF1, CEP164, LTB, SLC47A2, HOXC5, KATNBL1, LRP10, ARPC5, NAA80, HTR1A, YARS2, CYP21A2, CYB5R3, NYX, PMM1, TUBA3E, NTAN1, DCBLD1, NCBP3, LRP1, HK1, HGFAC, SELENOM, CACNG5,
VIM, GALNTL5, RNASEH2B, WDR46, ANKRD2, SYMPK, NUDT16, CIMIP5, B4GALNT1, SH2B2, YJU2, AIPL1, CLEC18A, TSC22D3, ZNF638, NEUROG2, FBXW8, NEK3, SPATA20, SMC3, CNNM2, KRTAP12-2, FYB2, RAMP1, POLR2F,
ASNSD1, SLC43A2, COX19, HS1BP3, ARID3A, ARMC9, GOLT1A, PTGR1, INPP1, KCTD11, SPG7, TEKTIP1, SNORA64, GDA, PLEK2, RGMA, KEL, MIR145, NEMP2, HLA-DQA1, RPH3AL, FRY, SLITRK5, SNORC, RPP21,
CUX1, RALGDS, TRMT112, MYOZ1, RRS1, CLU, LYSMD1, DSEL, MYCL, INTS15, RDH11, AMZ2, MAP3K5, ARMC5, C17orf75, CARS2, RHBDD2, HSPB9, LMNA, IGFBP4, FAM151B, ERMP1, BTBD18, ARRB2, CNNM3,
RBM14, GOLGB1, ERP27, SWI5, DDX23, TIMM8A, ATOSB, USP42, RHOQ, MFSD8, FAM131B, ENDOV, DUSP1, CCDC181, RHOF, CLPP, AP1AR, VGLL4, LRRC73, RNF41, PYCR3, SCO2, AMH, APOLD1, DMWD,
RAI1, SLC7A7, SLC39A9, HSCB, SLC35E4, RASA4, OR51M1, VPS37D, CATSPERH, MACROD1, LLGL1, PI16, DEFB119, MLF2, CXCL16, NHERF4, KIDINS220, SELL, PCDHB17P, CLCC1, NME8, SLC2A4, WNT11, MUC1, RYR1,
APOL2, CSF2, LRRC4C, FUCA1, TRIM65, YPEL5, TCAF2, RASSF5, ARL2, PREX1, POLH, EFNA4, LIAT1, IFT140, OLFML2A, RBAK, CACNB3, PAFAH2, FAM161A, NDUFAF2, CNKSR1, FAAP20, CDC42EP2, SNF8, ARHGEF40,
NGFR, MIR759, PLCH2, RNPEPL1, IRS2, PRPSAP1, CHSY1, IL6, OTOF, WWOX, MIR103A2, UNC5CL, RAD51D, PIP5KL1, AP1M2, TSPAN18, CHMP7, GLOD5, UBE2Q1, TRIM69, MIR1199, SIGLEC15, SLX9, CLEC2D, GIPR,
TSHR, SLC12A3, ETV2, PHYH, PPM1N, MANSC4, EHD3, MTNR1A, C5orf15, METTL27, AP5B1, H1-2, COX17

Gene list: SMC3_MEL cell line_mm9_1
